# Migraine

Organism: Homo sapiens
Source: Harmonizome dataset GWAS Catalog SNP-Phenotype Associations
Set type: phenotype
Association: gene-phenotype associations by manual GWAS curation
Measurement: genetic association by data aggregation from genome-wide association and other genetic association studies

A brain disease that is characterized by moderate to severe headaches, nausea, extreme sensitivity to light and sound and intense unilaterial throbbing or pulsing. (Human Disease Ontology, DOID_6364)

Genes (36):
- LRP1 (LDL receptor related protein 1)
- PRDM16 (PR/SET domain 16)
- TRPM8 (transient receptor potential cation channel subfamily M member 8)
- FHL5 (four and a half LIM domains 5)
- LOC101927066 (uncharacterized LOC101927066)
- MEF2D (myocyte enhancer factor 2D)
- SUGCT (succinyl-CoA:glutarate-CoA transferase)
- PHACTR1 (phosphatase and actin regulator 1)
- ASTN2 (astrotactin 2)
- SUV39H2 (SUV39H2 histone lysine methyltransferase)
- IRAG1 (inositol 1,4,5-triphosphate receptor associated 1)
- LEPROTL1 (leptin receptor overlapping transcript like 1)
- PRKG1 (protein kinase cGMP-dependent 1)
- CNNM2 (cyclin and CBS domain divalent metal cation transport mediator 2)
- MMP17 (matrix metallopeptidase 17)
- KCNK5 (potassium two pore domain channel subfamily K member 5)
- TGFB1 (transforming growth factor beta 1)
- MRPL37 (mitochondrial ribosomal protein L37)
- WASL (WASP like actin nucleation promoting factor)
- MARCHF4 (membrane associated ring-CH-type finger 4)
- RSU1 (Ras suppressor protein 1)
- EYA1 (EYA transcriptional coactivator and phosphatase 1)
- ZDHHC6 (zDHHC palmitoyltransferase 6)
- ARL15 (ARF like GTPase 15)
- NRP1 (neuropilin 1)
- NR2F2-AS1 (NR2F2 antisense RNA 1)
- ADARB2 (adenosine deaminase RNA specific B2 (inactive))
- CYP2C19 (cytochrome P450 family 2 subfamily C member 19)
- HPSE2 (heparanase 2 (inactive))
- SNX24 (sorting nexin 24)
- KSR2 (kinase suppressor of ras 2)
- NR3C1 (nuclear receptor subfamily 3 group C member 1)
- FARP1 (FERM, ARH/RhoGEF and pleckstrin domain protein 1)
- ADRA1B (adrenoceptor alpha 1B)
- FRMD4A (FERM domain containing 4A)
- TRMT9B (tRNA methyltransferase 9B (putative))

Link: https://www.ebi.ac.uk/gwas/search?query=Migraine
